Phenotype: sensitive to tunicamycin (part 1 of 2)
Species: Schizosaccharomyces pombe
Database: PomBase single-locus phenotype annotations
Description: A phenotype observed in the vegetative growth phase of the life cycle in which cells show increased sensitivity to tunicamycin. Cells stop growing (and may die) at a concentration of tunicamycin that allows wild type cells to grow.
Identifier: FYPO:0001457
Synonyms: hypersensitive to tunicamycin; sensitive to tunicamycin during vegetative growth
Parent terms: is a increased sensitivity to chemical during vegetative growth

Genes whose perturbation gives this phenotype (777):
- ctf1 (cleavage and polyadenylation specificity factor complex subunit Ctf1): ctf1delta (deletion, cell growth assay) PMID:37787768
- arg5: arg5delta (deletion, cell growth assay) PMID:37787768
- fbh1: fbh1delta (deletion, cell growth assay) PMID:28945192
- pca1 (metacaspase Pca1): pca1delta (deletion, cell growth assay) PMID:37787768
- SPOM_SPBC19G7.18C: mrx17delta (deletion, cell growth assay) PMID:37787768
- tdh1 (glyceraldehyde-3-phosphate dehydrogenase Tdh1): tdh1delta (deletion, cell growth assay) PMID:37787768
- SPOM_SPBC17A3.06: SPBC17A3.06delta (deletion, cell growth assay) PMID:37787768
- nce103: nce103delta (deletion, cell growth assay) PMID:37787768
- fip1: fip1delta (deletion, cell growth assay) PMID:37787768
- sbh1: sbh1delta (deletion, cell growth assay) PMID:37787768
- fim1: fim1delta (deletion, cell growth assay) PMID:37787768
- toe4: toe4delta (deletion, cell growth assay) PMID:37787768
- cwf29: cwf29delta (deletion, cell growth assay) PMID:37787768
- osh3: osh3delta (deletion, cell growth assay) PMID:37787768
- pro2: pro2delta (deletion, cell growth assay) PMID:37787768
- abp2: abp2delta (deletion, cell growth assay) PMID:37787768
- rbm10: rbm10delta (deletion, cell growth assay) PMID:37787768
- rdl2: rdl2delta (deletion, cell growth assay) PMID:28945192; rdl2delta (deletion, cell viability assay) PMID:34984977; rdl2delta (deletion, cell growth assay) PMID:37787768
- ste24: ste24delta (deletion, cell growth assay) PMID:37787768
- mus7: mus7delta (deletion, cell growth assay) PMID:37787768
- caa1: caa1delta (deletion, cell growth assay) PMID:37787768
- mam4: mam4delta (deletion, cell growth assay) PMID:37787768
- pha2: pha2delta (deletion, cell growth assay) PMID:37787768
- tdp1: tdp1delta (deletion, cell growth assay) PMID:28945192
- vps25: vps25delta (deletion, cell growth assay) PMID:37787768
- kti12: kti12delta (deletion, cell growth assay) PMID:37787768
- lys2: lys2delta (deletion, cell growth assay) PMID:37787768
- ypa1: ypa1delta (deletion, cell growth assay) PMID:28945192; ypa1delta (deletion, cell growth assay) PMID:37787768
- ape4: ape4delta (deletion, cell growth assay) PMID:28945192
- mto1: mto1delta (deletion, cell growth assay) PMID:28945192
- php3: php3delta (deletion, cell growth assay) PMID:37787768
- opt3: opt3delta (deletion, cell growth assay) PMID:37787768
- dhx29: dhx29delta (deletion, cell growth assay) PMID:37787768
- sod2: sod2delta (deletion, cell growth assay) PMID:37787768
- pet127: pet127delta (deletion, cell growth assay) PMID:37787768
- SPOM_SPAC823.09C: SPAC823.09cdelta (deletion, cell growth assay) PMID:37787768
- cao2: cao2delta (deletion, cell growth assay) PMID:37787768
- rad52: rad52delta (deletion, cell growth assay) PMID:37787768
- spa2: spa2delta (deletion, cell growth assay) PMID:37787768
- leu2: leu2delta (deletion, cell growth assay) PMID:37787768
- rok1: rok1delta (deletion, cell growth assay) PMID:37787768
- dss1: dss1delta (deletion, cell growth assay) PMID:37787768
- gcn5: gcn5delta (deletion, cell growth assay) PMID:28945192; gcn5delta (deletion, cell growth assay) PMID:37787768
- pet1: pet1delta (deletion, cell growth assay) PMID:37787768
- SPOM_SPAC922.04: SPAC922.04delta (deletion, cell growth assay) PMID:37787768
- pof15: pof15delta (deletion, cell growth assay) PMID:37787768
- idh1: idh1delta (deletion, cell growth assay) PMID:37787768
- dsk1: dsk1delta (deletion, cell growth assay) PMID:37787768
- atp3: atp3delta (deletion, cell growth assay) PMID:37787768
- ask1: ask1delta (deletion, cell growth assay) PMID:37787768
- ppk18 (serine/threonine protein kinase Ppk18): ppk18delta (deletion, cell growth assay) PMID:37787768
- SPOM_SPBC530.11C: SPBC530.11cdelta (deletion, cell growth assay) PMID:37787768
- dis2: dis2delta (deletion, cell growth assay) PMID:37787768
- mmc1: mmc1delta (deletion, cell growth assay) PMID:37787768
- cwf16: cwf16delta (deletion, cell growth assay) PMID:37787768
- SPOM_SPAC1B3.01C: SPAC1B3.01cdelta (deletion, cell growth assay) PMID:37787768
- mrc1: mrc1delta (deletion, cell growth assay) PMID:37787768
- SPOM_SPCC622.14: SPCC622.14delta (deletion, cell growth assay) PMID:37787768
- SPOM_SPAP8A3.07C: aro3delta (deletion, cell growth assay) PMID:37787768
- ntp1 (alpha,alpha-trehalase Ntp1): ntp1delta (deletion, cell growth assay) PMID:37787768
- SPOM_SPBC21H7.03C (multiple inositol polyphosphate phosphatase): SPBC21H7.03cdelta (deletion, cell growth assay) PMID:37787768
- spt6: spt6delta (deletion, cell growth assay) PMID:37787768
- sst4 (ESCRT 0 complex subunit sst4): sst4delta (deletion, cell growth assay) PMID:37787768
- psg1: psg1delta (deletion, cell growth assay) PMID:37787768
- pom1: pom1delta (deletion, cell growth assay) PMID:37787768
- alg10: alg10delta (deletion, cell growth assay) PMID:37787768
- cfh4: cfh4delta (deletion, cell growth assay) PMID:28945192
- vps1302: vps1302delta (deletion, cell growth assay) PMID:28945192
- bdf2: bdf2delta (deletion, cell growth assay) PMID:37787768
- efr3: efr3delta (deletion, cell growth assay) PMID:37787768
- SPOM_SPAC22H10.08: SPAC22H10.08delta (deletion, cell growth assay) PMID:37787768
- SPOM_SPBC16G5.06: SPBC16G5.06delta (deletion, cell growth assay) PMID:37787768
- cbf11: cbf11delta (deletion, cell growth assay) PMID:37787768
- cox19: cox19delta (deletion, cell growth assay) PMID:37787768
- abo1: abo1delta (deletion, cell growth assay) PMID:37787768
- hht3: hht3delta (deletion, cell growth assay) PMID:28945192
- pdi5: pdi5delta (deletion, cell growth assay) PMID:37787768
- toe3: toe3delta (deletion, cell growth assay) PMID:37787768
- gon7: gon7delta (deletion, cell growth assay) PMID:37787768
- zrt1: zrt1delta (deletion, cell growth assay) PMID:37787768
- dph5: dph5delta (deletion, cell growth assay) PMID:37787768
- dhm1: dhm1delta (deletion, cell growth assay) PMID:37787768
- dbl6: dbl6delta (deletion, cell growth assay) PMID:37787768
- vps29: vps29delta (deletion, cell growth assay) PMID:37787768
- SPOM_SPAC186.07C (hydroxyacid dehydrogenase): SPAC186.07cdelta (deletion, cell growth assay) PMID:37787768
- pku80: pku80delta (deletion, cell growth assay) PMID:37787768
- sst2: sst2delta (deletion, cell growth assay) PMID:37787768
- SPOM_SPBC18H10.05: SPBC18H10.05delta (deletion, cell growth assay) PMID:37787768
- clp1: clp1delta (deletion, cell growth assay) PMID:37787768
- knh2: knh2delta (deletion, cell growth assay) PMID:37787768
- cys11: cys11delta (deletion, cell growth assay) PMID:37787768
- hhp2: hhp2delta (deletion, cell growth assay) PMID:37787768
- hal4: hal4delta (deletion, cell growth assay) PMID:37787768
- csx1: csx1delta (deletion, cell growth assay) PMID:37787768
- gma12 (Golgi alpha-1,2-galactosyltransferase Gma12): gma12delta (deletion, cell growth assay) PMID:37787768
- atg43: atg43delta (deletion, cell growth assay) PMID:37787768
- ynd1: ynd1delta (deletion, cell growth assay) PMID:37787768
- gyp7: gyp7delta (deletion, cell growth assay) PMID:37787768
- elp5: elp5delta (deletion, cell growth assay) PMID:37787768
- ltv1: ltv1delta (deletion, cell growth assay) PMID:37787768
- wdr44: wdr44delta (deletion, cell growth assay) PMID:34984977; wdr44delta (deletion, cell growth assay) PMID:37787768
- dpc13: dpc13delta (deletion, cell growth assay) PMID:37787768
- cbp1 (ARS-binding protein Cbp1): cbp1delta (deletion, cell growth assay) PMID:37787768
- vps41: vps41delta (deletion, cell growth assay) PMID:37787768
- SPOM_SPAC24H6.13: SPAC24H6.13delta (deletion, cell growth assay) PMID:37787768
- vgl1: vgl1delta (deletion, cell growth assay) PMID:37787768
- pvg3: pvg3delta (deletion, cell growth assay) PMID:28945192; pvg3delta (deletion, cell growth assay) PMID:37787768
- tor1: tor1delta (deletion, cell viability assay) PMID:34984977; tor1delta (deletion, cell growth assay) PMID:37787768
- ilv1: ilv1delta (deletion, cell growth assay) PMID:37787768
- mto2: mto2delta (deletion, cell growth assay) PMID:28945192
- mod21 (gamma tubulin complex GCP5 subunit Mod21): mod21delta (deletion, cell growth assay) PMID:37787768
- pho841: pho841delta (deletion, cell growth assay) PMID:37787768
- SPOM_SPNCRNA.405 (ncRNA): SPNCRNA.405delta (deletion, cell growth assay) PMID:34984977; SPNCRNA.405delta (deletion, cell viability assay) PMID:34984977
- skb5: skb5delta (deletion, cell growth assay) PMID:37787768
- sgf11: sgf11delta (deletion, cell growth assay) PMID:28945192; sgf11delta (deletion, cell growth assay) PMID:37787768
- trp1322: trp1322delta (deletion, cell growth assay) PMID:37787768
- osh42: osh42delta (deletion, cell growth assay) PMID:37787768
- SPOM_SPAC30C2.08: SPAC30C2.08delta (deletion, cell growth assay) PMID:37787768
- dom34: dom34delta (deletion, cell growth assay) PMID:28945192
- arb1: arb1delta (deletion, cell growth assay) PMID:37787768
- tim15: zim17delta (deletion, cell growth assay) PMID:37787768
- SPOM_SPBPB21E7.05: SPBPB21E7.05delta (deletion, cell growth assay) PMID:37787768
- SPOM_SPAC630.04C: SPAC630.04cdelta (deletion, cell growth assay) PMID:28945192
- ogm4: ogm4delta (deletion, cell growth assay) PMID:37787768
- SPOM_SPBC1778.03C: SPBC1778.03cdelta (deletion, cell growth assay) PMID:28945192
- spo9: spo9delta (deletion, cell growth assay) PMID:37787768
- lsm8: lsm8delta (deletion, cell growth assay) PMID:37787768
- swi6: swi6delta (deletion, cell growth assay) PMID:28945192
- SPOM_SPAP32A8.02 (xylose and arabinose reductase): SPAP32A8.02delta (deletion, cell growth assay) PMID:37787768
- csm1: csm1delta (deletion, cell growth assay) PMID:37787768
- sgo2: sgo2delta (deletion, cell growth assay) PMID:37787768
- nat2: nat2delta (deletion, cell growth assay) PMID:37787768
- lsc1: lsc1delta (deletion, cell growth assay) PMID:37787768
- gmh5: gmh5delta (deletion, cell growth assay) PMID:37787768
- qcr9: qcr9delta (deletion, cell growth assay) PMID:37787768
- emc1: emc1delta (deletion, cell growth assay) PMID:37787768
- SPOM_SPCC126.08C: SPCC126.08cdelta (deletion, cell growth assay) PMID:37787768
- alm1: alm1delta (deletion, cell growth assay) PMID:37787768
- atg24: atg24delta (deletion, cell growth assay) PMID:37787768
- cti1: cti1delta (deletion, cell growth assay) PMID:37787768
- SPOM_SPBP4H10.07: SPBP4H10.07delta (deletion, cell growth assay) PMID:37787768
- hsp3101: hsp3101delta (deletion, cell growth assay) PMID:37787768
- pet117 (Pet117 cytochrome c oxidase assemby protein): pet117delta (deletion, cell growth assay) PMID:37787768
- met6: met6delta (deletion, cell growth assay) PMID:37787768
- ltc1: ltc1delta (deletion, cell growth assay) PMID:37787768
- dri1: dri1delta (deletion, cell growth assay) PMID:37787768
- ell1 (RNA polymerase II transcription elongation factor Ell1): ell1delta (deletion, cell growth assay) PMID:37787768
- did2 (ESCRT III complex subunit Did2): did2delta (deletion, cell growth assay) PMID:37787768
- pex5: pex5delta (deletion, cell growth assay) PMID:37787768
- swc5 (Swr1 complex subunit Swc5): swc5delta (deletion, cell growth assay) PMID:37787768
- gst4: gst4delta (deletion, cell growth assay) PMID:37787768
- thi1: thi1delta (deletion, cell growth assay) PMID:37787768
- fis1: fis1delta (deletion, cell growth assay) PMID:37787768
- yam8: yam8delta (deletion, cell growth assay) PMID:37787768
- nur1: nur1delta (deletion, cell growth assay) PMID:37787768
- alp14: alp14delta (deletion, cell growth assay) PMID:37787768
- gbs1: gbs1delta (deletion, cell growth assay) PMID:37787768
- mga2: mga2delta (deletion, cell growth assay) PMID:37787768
- png1: png1delta (deletion, cell growth assay) PMID:37787768
- hob3 (BAR adaptor protein Hob3): hob3delta (deletion, cell growth assay) PMID:37787768
- pmp3: pmp3delta (deletion, cell growth assay) PMID:37787768
- saf5: saf5delta (deletion, cell growth assay) PMID:37787768
- mug64: mug64delta (deletion, cell growth assay) PMID:37787768
- SPOM_SPAC4A8.06C: SPAC4A8.06cdelta (deletion, cell growth assay) PMID:37787768
- srp40: srp40delta (deletion, cell growth assay) PMID:37787768
- vps17: vps17delta (deletion, cell growth assay) PMID:37787768
- wis1: wis1delta (deletion, cell growth assay) PMID:37787768
- gmh4: gmh4delta (deletion, cell growth assay) PMID:37787768
- ctr5 (Cu transporter complex subunit Ctr5): ctr5delta (deletion, cell growth assay) PMID:37787768
- hut1 (UDP-galactose transporter HUT1): hut1delta (deletion, cell growth assay) PMID:37787768
- arg1: arg1delta (deletion, cell growth assay) PMID:37787768
- sua1: sua1delta (deletion, cell growth assay) PMID:37787768
- vps20: vps20delta (deletion, cell growth assay) PMID:37787768
- mgl1: mgl1delta (deletion, cell growth assay) PMID:37787768
- ely5: ely5delta (deletion, cell growth assay) PMID:28945192; ely5delta (deletion, cell growth assay) PMID:37787768
- SPOM_SPAC1B3.15C: SPAC1B3.15cdelta (deletion, cell growth assay) PMID:37787768
- nbl1: nbl1delta (deletion, cell growth assay) PMID:37787768
- otu2: otu2delta (deletion, cell growth assay) PMID:37787768
- mug147: mug147delta (deletion, cell growth assay) PMID:37787768
- rpl1001: rpl1001delta (deletion, cell growth assay) PMID:37787768
- kap111: kap111delta (deletion, cell growth assay) PMID:37787768
- alg3: alg3delta (deletion, cell growth assay) PMID:37787768
- dia4: dia4delta (deletion, cell growth assay) PMID:37787768
- med13 (mediator complex subunit Med13): med13delta (deletion, cell growth assay) PMID:37787768
- ubi5 (ubiquitin-40S ribosomal protein S31 fusion protein): ubi5delta (deletion, cell growth assay) PMID:28945192
- SPOM_SPCC613.03: ssp120delta (deletion, cell growth assay) PMID:28945192
- pfk1: pfk1delta (deletion, cell growth assay) PMID:37787768
- SPOM_SPBC16E9.15 (uncharacterized protein): SPBC16E9.15delta (deletion, cell growth assay) PMID:28945192
- pub2: pub2delta (deletion, cell growth assay) PMID:28945192; pub2delta (deletion, cell growth assay) PMID:37787768
- hse1: hse1delta (deletion, cell growth assay) PMID:37787768
- oca8: oca8delta (deletion, cell growth assay) PMID:37787768
- ada1: ada1delta (deletion, cell growth assay) PMID:37787768
- grt1: grt1delta (deletion, cell growth assay) PMID:28945192
- rpl1702: rpl1702delta (deletion, cell growth assay) PMID:28945192; rpl1702delta (deletion, cell growth assay) PMID:37787768
- pex12: pex12delta (deletion, cell growth assay) PMID:37787768
- SPOM_SPAC1002.20: SPAC1002.20delta (deletion, cell growth assay) PMID:37787768
- nvj2: nvj2delta (deletion, cell growth assay) PMID:37787768
- erm1: erm1delta (deletion, cell growth assay) PMID:37787768
- tcb3 (tricalbin): tcb3delta (deletion, cell growth assay) PMID:37787768
- clg1: clg1delta (deletion, cell growth assay) PMID:37787768
- nhe1: nhe1delta (deletion, cell growth assay) PMID:37787768
- gmh6: gmh6delta (deletion, cell growth assay) PMID:28945192
- rpl1202 (60S ribosomal protein uL11): rpl1202delta (deletion, cell growth assay) PMID:37787768
- SPOM_SPAC9G1.07: SPAC9G1.07delta (deletion, cell growth assay) PMID:37787768
- gsa1: gsa1delta (deletion, cell growth assay) PMID:37787768
- fmd1: fmd1delta (deletion, cell growth assay) PMID:37787768
- SPOM_SPBC18E5.08: SPBC18E5.08delta (deletion, cell growth assay) PMID:37787768
- atg1803 (WD repeat-containing protein Atg1803): atg1803delta (deletion, cell growth assay) PMID:28945192
- lsg1: lsg1delta (deletion, cell growth assay) PMID:28945192; lsg1delta (deletion, cell growth assay) PMID:37787768
- uck2: uck2delta (deletion, cell growth assay) PMID:37787768
- SPOM_SPCC736.13: SPCC736.13delta (deletion, cell growth assay) PMID:37787768
- bro1: bro1delta (deletion, cell growth assay) PMID:37787768
- spc1: spc1delta (deletion, cell growth assay) PMID:37787768
- met10: met10delta (deletion, cell growth assay) PMID:37787768
- pef1: pef1delta (deletion, cell growth assay) PMID:28945192; pef1delta (deletion, cell growth assay) PMID:37787768
- rsn1: rsn1delta (deletion, cell growth assay) PMID:28945192; rsn1delta (deletion, cell growth assay) PMID:37787768
- cnt5: cnt5delta (deletion, cell growth assay) PMID:37787768
- sif2: sif2delta (deletion, cell growth assay) PMID:28945192; sif2delta (deletion, cell growth assay) PMID:37787768
- cyt1: cyt1delta (deletion, cell growth assay) PMID:37787768
- sgp1: sgp1delta (deletion, cell growth assay) PMID:37787768
- gid4: gid4delta (deletion, cell growth assay) PMID:37787768
- thi201: thi201delta (deletion, cell growth assay) PMID:37787768
- air1: air1delta (deletion, cell growth assay) PMID:37787768
- rsa1: rsa1delta (deletion, cell growth assay) PMID:37787768
- coq11: coq11delta (deletion, cell growth assay) PMID:37787768
- pvg2 (Golgi 4,6-pyruvylated galactose (PvGal) residue biosynthesis protein Pvg2): pvg2delta (deletion, cell growth assay) PMID:28945192; pvg2delta (deletion, cell growth assay) PMID:37787768
- ric1: ric1delta (deletion, cell growth assay) PMID:37787768
- SPOM_SPAC458.02C: SPAC458.02cdelta (deletion, cell growth assay) PMID:37787768
- SPOM_SPBC1703.13C: mir1delta (deletion, cell growth assay) PMID:37787768
- tif308: tif308delta (deletion, cell viability assay) PMID:34984977
- rsp1 (random septum position protein, DNAJ domain protein Rsp1): rsp1delta (deletion, cell growth assay) PMID:37787768
- fep1 (Fe-sensing transcription factor Fep1): fep1delta (deletion, cell growth assay) PMID:37787768
- aut12: mon1delta (deletion, cell growth assay) PMID:37787768
- edc3: edc3delta (deletion, cell growth assay) PMID:28945192
- nbs1: nbs1delta (deletion, cell growth assay) PMID:37787768
- gyp10: gyp10delta (deletion, cell growth assay) PMID:28945192; gyp10delta (deletion, cell growth assay) PMID:37787768
- php5: php5delta (deletion, cell growth assay) PMID:37787768
- pek1: pek1delta (deletion, cell growth assay) PMID:34984977; pek1delta (deletion, cell growth assay) PMID:37787768
- mug24: mug24delta (deletion, cell growth assay) PMID:37787768
- coa2: coa2delta (deletion, cell growth assay) PMID:37787768
- pex13: pex13delta (deletion, cell growth assay) PMID:37787768
- rud3: rud3delta (deletion, cell growth assay) PMID:28945192; rud3delta (deletion, cell growth assay) PMID:37787768
- but2: but2delta (deletion, cell growth assay) PMID:37787768
- ept1: ept1delta (deletion, cell growth assay) PMID:37787768
- slm9 (histone H3.3-H4 chaperone, HIR complex WD repeat subunit Hip2): slm9delta (deletion, cell growth assay) PMID:37787768
- mid1: mid1delta (deletion, cell growth assay) PMID:37787768
- mas5: mas5delta (deletion, cell growth assay) PMID:37787768
- gef1: gef1delta (deletion, cell growth assay) PMID:37787768
- vps901: vps901delta (deletion, cell growth assay) PMID:37787768
- plt1: plt1delta (deletion, cell growth assay) PMID:37787768
- ssu72: ssu72delta (deletion, cell growth assay) PMID:37787768
- rpl2102: rpl2102delta (deletion, cell growth assay) PMID:37787768
- spd1: spd1delta (deletion, cell growth assay) PMID:37787768
- adh1: adh1delta (deletion, cell growth assay) PMID:37787768
- ypt71: ypt71delta (deletion, cell growth assay) PMID:37787768
- mfc1: mfc1delta (deletion, cell growth assay) PMID:37787768
- sgf73: sgf73delta (deletion, cell growth assay) PMID:37787768
- acb1: acb1delta (deletion, cell growth assay) PMID:37787768
- rga6: rga6delta (deletion, cell growth assay) PMID:37787768
- SPOM_SPCC584.16C: SPCC584.16cdelta (deletion, cell growth assay) PMID:37787768
- SPOM_SPAC1687.17C: SPAC1687.17cdelta (deletion, cell growth assay) PMID:37787768
- csn71: csn71delta (deletion, cell growth assay) PMID:37787768
- mtf2 (translation protein): mtf2delta (deletion, cell growth assay) PMID:37787768
- toe1: toe1delta (deletion, cell growth assay) PMID:37787768
- omh5: omh5delta (deletion, cell growth assay) PMID:37787768
- SPOM_SPAC683.03: SPAC683.03delta (deletion, cell growth assay) PMID:37787768
- erp2: erp2delta (deletion, cell growth assay) PMID:37787768
- arp6: arp6delta (deletion, cell growth assay) PMID:37787768
- pdx1 (pyruvate dehydrogenase Pdx1): pdx1delta (deletion, cell growth assay) PMID:37787768
- eca39: eca39delta (deletion, cell growth assay) PMID:37787768
- vps38: vps38delta (deletion, cell growth assay) PMID:37787768
- jac1 (DNAJ domain-containing protein Jac1): jac1delta (deletion, cell growth assay) PMID:37787768
- pos5: pos5delta (deletion, cell growth assay) PMID:37787768
- sst6: sst6delta (deletion, cell growth assay) PMID:37787768
- ngg1: ngg1delta (deletion, cell growth assay) PMID:28945192; ngg1delta (deletion, cell growth assay) PMID:37787768
- rad55: rad55delta (deletion, cell growth assay) PMID:37787768
- SPOM_SPAC56E4.03: SPAC56E4.03delta (deletion, cell growth assay) PMID:37787768
- mrf1: mrf1delta (deletion, cell growth assay) PMID:37787768
- kgd1: kgd1delta (deletion, cell growth assay) PMID:37787768
- cho1: cho1delta (deletion, cell growth assay) PMID:37787768
- wbp4: wbp4delta (deletion, cell growth assay) PMID:37787768
- ubi3: ubi3delta (deletion, cell growth assay) PMID:37787768
- whi2: whi2delta (deletion, cell growth assay) PMID:37787768
- oxr1: oxr1delta (deletion, cell growth assay) PMID:34984977
- pep7: pep7delta (deletion, cell growth assay) PMID:37787768
- lys1: lys1delta (deletion, cell growth assay) PMID:37787768
- fap1: fap1delta (deletion, cell growth assay) PMID:37787768
- SPOM_SPBPB7E8.02: SPBPB7E8.02delta (deletion, cell growth assay) PMID:37787768
- pdt1: pdt1delta (deletion, cell growth assay) PMID:37787768
- lsb4: lsb4delta (deletion, cell growth assay) PMID:37787768
- swi5: swi5delta (deletion, cell growth assay) PMID:37787768
- vps66: vps66delta (deletion, cell growth assay) PMID:37787768
- psg2: psg2delta (deletion, cell growth assay) PMID:37787768
- coq12: coq12delta (deletion, cell growth assay) PMID:37787768
- dop1: dop1delta (deletion, cell growth assay) PMID:37787768
- SPOM_SPAC1039.08 (serine acetyltransferase): soa1delta (deletion, cell growth assay) PMID:37787768
- pfd5: pfd5delta (deletion, cell growth assay) PMID:37787768
- spo2: spo2delta (deletion, cell growth assay) PMID:37787768
- kgd2: kgd2delta (deletion, cell growth assay) PMID:37787768
- dsc2: dsc2delta (deletion, cell growth assay) PMID:37787768
- ura1: ura1delta (deletion, cell growth assay) PMID:37787768
- SPOM_SPCC1259.08: SPCC1259.08delta (deletion, cell growth assay) PMID:37787768
- nhp6: nhp6delta (deletion, cell growth assay) PMID:37787768
- shd1: shd1delta (deletion, cell viability assay) PMID:34984977
- yip5 (Rab GTPase-binding protein): yip5delta (deletion, cell growth assay) PMID:37787768
- SPOM_SPBC19C7.11: SPBC19C7.11delta (deletion, cell growth assay) PMID:37787768
- pdp1: pdp1delta (deletion, cell growth assay) PMID:37787768
- ptf2: ptf2delta (deletion, cell growth assay) PMID:37787768
- uge1: uge1delta (deletion, cell growth assay) PMID:37787768
- cox9: cox9delta (deletion, cell growth assay) PMID:37787768
- SPOM_SPAC644.13C: yip4delta (deletion, cell growth assay) PMID:37787768
- rpm2: rpm2delta (deletion, cell growth assay) PMID:37787768
- spn5: spn5delta (deletion, cell growth assay) PMID:37787768
- gar2: gar2delta (deletion, cell growth assay) PMID:37787768
- trk2: trk2delta (deletion, cell growth assay) PMID:37787768
- ste20: ste20delta (deletion, cell growth assay) PMID:28945192
- mde4 (microtubule-site clamp monopolin complex subunit Mde4): mde4delta (deletion, cell growth assay) PMID:37787768
- dlc1: dlc1delta (deletion, cell growth assay) PMID:37787768
- trk1: trk1delta (deletion, cell growth assay) PMID:37787768
- loz1: loz1delta (deletion, cell growth assay) PMID:37787768
- vac8: vac8delta (deletion, cell growth assay) PMID:37787768
- aim21: aim21delta (deletion, cell growth assay) PMID:28945192; aim21delta (deletion, cell growth assay) PMID:37787768
- tip41 (TIP41 type 2a phosphatase regulator Tip41): tip41delta (deletion, cell growth assay) PMID:37787768
- emr1: emr1delta (deletion, cell growth assay) PMID:37787768
- pmp1: pmp1delta (deletion, cell growth assay) PMID:37787768
- vps36: vps36delta (deletion, cell growth assay) PMID:37787768
- fab1: fab1delta (deletion, cell growth assay) PMID:37787768
- miy1: miy1delta (deletion, cell growth assay) PMID:37787768
- hem14: hem14delta (deletion, cell growth assay) PMID:37787768
- meu29: meu29delta (deletion, cell growth assay) PMID:28945192; meu29delta (deletion, cell growth assay) PMID:37787768
- rps3001: rps3001delta (deletion, cell growth assay) PMID:37787768
- zip1: zip1delta (deletion, cell growth assay) PMID:37787768
- vps45: vps45delta (deletion, cell growth assay) PMID:37787768
- srx1: srx1delta (deletion, cell growth assay) PMID:28945192
- erg28: erg28delta (deletion, cell growth assay) PMID:37787768
- sec67: sec67delta (deletion, cell growth assay) PMID:37787768
- SPOM_SPAC1B1.02C: SPAC1B1.02cdelta (deletion, cell growth assay) PMID:37787768
- yip3: yip3delta (deletion, cell growth assay) PMID:37787768
- kin1: kin1delta (deletion, cell growth assay) PMID:28945192; kin1delta (deletion, cell growth assay) PMID:37787768
- tal1: tal1delta (deletion, cell growth assay) PMID:28945192; tal1delta (deletion, cell growth assay) PMID:37787768
- cyc1: cyc1delta (deletion, cell growth assay) PMID:37787768
- hal3: hal3delta (deletion, cell growth assay) PMID:37787768
- SPOM_SPBC3H7.05C: acn1delta (deletion, cell growth assay) PMID:28945192; acn1delta (deletion, cell growth assay) PMID:37787768
- mpg2: mpg2delta (deletion, cell growth assay) PMID:28945192; mpg2delta (deletion, cell growth assay) PMID:37787768
- grx5: grx5delta (deletion, cell growth assay) PMID:37787768
- rxt2: rxt2delta (deletion, cell growth assay) PMID:37787768
- mug8: mug8delta (deletion, cell growth assay) PMID:37787768
- pabp: pabpdelta (deletion, cell growth assay) PMID:37787768
- ipk1: ipk1delta (deletion, cell growth assay) PMID:37787768
- csc4: csc4delta (deletion, cell growth assay) PMID:37787768
- fsh2: fsh2delta (deletion, cell viability assay) PMID:34984977
- pht1: pht1delta (deletion, cell viability assay) PMID:34984977; pht1delta (deletion, cell growth assay) PMID:37787768
- ski7: ski7delta (deletion, cell growth assay) PMID:28945192
- SPOM_SPAC4G8.08: mrs4delta (deletion, cell growth assay) PMID:37787768
- mpd1: mpd1delta (deletion, cell growth assay) PMID:37787768
- his4 (imidazoleglycerol-phosphate synthase): his4delta (deletion, cell growth assay) PMID:28945192
- nde1 (NADH dehydrogenase): nde1delta (deletion, cell growth assay) PMID:37787768
- apm3: apm3delta (deletion, cell growth assay) PMID:37787768
- leu5: leu5delta (deletion, cell growth assay) PMID:37787768
- nup155: nup155delta (deletion, cell growth assay) PMID:37787768
- msc1: msc1delta (deletion, cell growth assay) PMID:37787768
- csc1: csc1delta (deletion, cell growth assay) PMID:28945192
- SPOM_SPBC1E8.02: SPBC1E8.02delta (deletion, cell growth assay) PMID:37787768
- rsa3: rsa3delta (deletion, cell growth assay) PMID:37787768
- SPOM_SPCC285.04: SPCC285.04delta (deletion, cell growth assay) PMID:28945192
- psl1: psl1delta (deletion, cell growth assay) PMID:37787768
- SPOM_SPCC1494.01 (Fe/ascorbate oxidoreductase family protein): SPCC1494.01delta (deletion, cell growth assay) PMID:37787768
- vps3: vps3delta (deletion, cell growth assay) PMID:37787768
- nus1: nus1delta (deletion, cell growth assay) PMID:37787768
- SPOM_SPCC16A11.03C: SPCC16A11.03cdelta (deletion, cell growth assay) PMID:37787768
- agl1: agl1delta (deletion, cell growth assay) PMID:37787768
- vcx1: vcx1delta (deletion, cell growth assay) PMID:37787768
- egd2: egd2delta (deletion, cell growth assay) PMID:37787768
- SPOM_SPAC15E1.02C: SPAC15E1.02cdelta (deletion, cell growth assay) PMID:37787768
- git3: git3delta (deletion, cell viability assay) PMID:34984977
- alg5: alg5delta (deletion, cell growth assay) PMID:28945192; alg5delta (deletion, cell growth assay) PMID:37787768
- ppa1: ppa1delta (deletion, cell growth assay) PMID:37787768
- hpm1: hpm1delta (deletion, cell growth assay) PMID:37787768
- pho2 (4-phosphoerythronate phosphatase/2-phosphoglycolate phophatase): pho2delta (deletion, cell growth assay) PMID:37787768
- ubi4 (ubiquitin): ubi4delta (deletion, cell growth assay) PMID:37787768
- nnt1: efm7delta (deletion, cell growth assay) PMID:37787768
- ada2: ada2delta (deletion, cell growth assay) PMID:28945192; ada2delta (deletion, cell growth assay) PMID:37787768
- gpd2: gpd2delta (deletion, cell viability assay) PMID:34984977
- pap1: pap1delta (deletion, cell growth assay) PMID:37787768
- art1: art1delta (deletion, cell growth assay) PMID:37787768
- SPOM_SPBC23G7.13C: SPBC23G7.13cdelta (deletion, cell growth assay) PMID:37787768
- ppa2: ppa2delta (deletion, cell growth assay) PMID:37787768
- trm732: trm732delta (deletion, cell growth assay) PMID:37787768
- sec28: sec28delta (deletion, cell growth assay) PMID:37787768
- trm13: trm13delta (deletion, cell growth assay) PMID:37787768
